Organism: Homo sapiens
Source: Harmonizome dataset HMDB Metabolites of Enzymes
Set type: metabolite
Association: protein-metabolite associations by manual literature curation
Measurement: association by literature curation

Genes (34):
P4HB, PNPLA3, MTTP, CPT1A, LPL, APOA1, DGAT2, LIPA, PNLIPRP2, PLB1, APOB, LIPE, CPT2, LIPC, PNLIPRP1, MOGAT1, LIPF, DGAT1, APOC3, CETP, LIPG, CPT1B, MGLL, MOGAT2, CEL,
PNLIP, SLC27A1, APOE, MOGAT3, CES1, PNPLA4, CD36, APOA4, APOA5

Gene list: TG(20:3(5Z,8Z,11Z)/18:1(11Z)/18:3(6Z,9Z,12Z))
Link: http://www.hmdb.ca/metabolites/HMDB51035
